Organism: Mus musculus
Source: miEAA, GO Annotations indirect mature

microRNAs (33):
mmu-let-7b-5p mmu-miR-136-5p mmu-miR-149-5p mmu-miR-17-5p mmu-miR-181a-5p mmu-miR-199a-5p mmu-miR-19b-3p mmu-miR-1a-3p mmu-miR-210-3p mmu-miR-223-3p mmu-miR-24-3p mmu-miR-26a-5p mmu-miR-301b-3p mmu-miR-3065-5p mmu-miR-3074-2-3p mmu-miR-31-5p mmu-miR-340-5p mmu-miR-344d-3p mmu-miR-344e-3p mmu-miR-3470a mmu-miR-34b-5p mmu-miR-410-3p mmu-miR-425-5p mmu-miR-466d-5p mmu-miR-466f
mmu-miR-466h-5p mmu-miR-466i-5p mmu-miR-466j mmu-miR-466k mmu-miR-466l-5p mmu-miR-466m-5p mmu-miR-466n-5p mmu-miR-669m-5p

microRNA set: regulation of ryanodine-sensitive calcium-release channel activity (GO:0060314)
